# Elevated expression in heart muscle (tissue (protein)) (part 1 of 2)

Organism: Homo sapiens
Source: Human Protein Atlas

Genes (713):
- AAMDC: (group enriched, 193310940.4 Intensity)
- ABCA9: (group enriched, 15369.6 Intensity)
- ABHD18: (tissue enriched, 2807.3 Intensity)
- ABLIM1: (tissue enhanced, 111076125.0 Intensity)
- ACAA2: (group enriched, 399562124.5 Intensity)
- ACAD8: (tissue enhanced, 84443174.9 Intensity)
- ACADM: (tissue enhanced, 401018888.9 Intensity)
- ACADVL: (tissue enhanced, 681100626.8 Intensity)
- ACCSL: (tissue enriched, 10946986.6 Intensity)
- ACO2 (aconitase 2): (tissue enhanced, 2049924258.3 Intensity)
- ACOT2: (tissue enriched, 340683556.9 Intensity)
- ACOT9: (tissue enhanced, 105057539.5 Intensity)
- ACSS1: (tissue enhanced, 17028213.4 Intensity)
- ACTA1: (group enriched, 10290178768.3 Intensity)
- ACTN2 (actinin alpha 2): (group enriched, 4959557282.3 Intensity)
- ADCK1: (group enriched, 368130.2 Intensity)
- ADGRV1: (tissue enhanced, 3363471.2 Intensity)
- ADHFE1: (group enriched, 37399496.4 Intensity)
- ADIPOQ (adiponectin, C1Q and collagen domain containing): (tissue enriched, 69797991.9 Intensity)
- ADO: (tissue enhanced, 18401872.9 Intensity)
- ADPRHL1: (tissue enriched, 293372891.6 Intensity)
- ADRB1: (tissue enriched, 9443.4 Intensity)
- ADSS1: (group enriched, 49167013.2 Intensity)
- AFAP1L1 (actin filament associated protein 1 like 1): (group enriched, 632315.0 Intensity)
- AFG3L2: (group enriched, 244362904.6 Intensity)
- AGPAT2: (tissue enriched, 9653870.2 Intensity)
- AIFM1: (tissue enhanced, 466929086.4 Intensity)
- AK1: (group enriched, 930249157.2 Intensity)
- AK2: (group enriched, 203555914.1 Intensity)
- AK3: (tissue enhanced, 250897249.2 Intensity)
- AK4: (tissue enhanced, 207504828.7 Intensity)
- AK9: (tissue enhanced, 73148969.1 Intensity)
- AKAP6: (group enriched, 5316850.9 Intensity)
- ALDOA (aldolase, fructose-bisphosphate A): (group enriched, 3344452925.7 Intensity)
- ALDOC: (group enriched, 646761005.3 Intensity)
- ALKBH7: (group enriched, 558407.5 Intensity)
- ALPK2: (tissue enriched, 32622.8 Intensity)
- ALPK3: (group enriched, 2638923.5 Intensity)
- AMOTL2: (tissue enhanced, 10246.1 Intensity)
- ANGPTL4: (tissue enhanced, 875239.8 Intensity)
- ANKRD1: (tissue enriched, 3783428.3 Intensity)
- ANKRD36: (tissue enriched, 26385.3 Intensity)
- ANKRD39: (group enriched, 19384.3 Intensity)
- ANTXRL: (tissue enriched, 1627766.3 Intensity)
- AP3S2: (tissue enhanced, 3869637.7 Intensity)
- APOO: (tissue enhanced, 19343108.8 Intensity)
- APOOL: (tissue enriched, 34464483.6 Intensity)
- ARHGAP26: (group enriched, 5288800.7 Intensity)
- ARHGEF17: (tissue enriched, 11723371.3 Intensity)
- ARK2N: (group enriched, 23237150.0 Intensity)
- ARMCX1: (tissue enhanced, 2854113.3 Intensity)
- ARMCX2: (tissue enhanced, 1422947.8 Intensity)
- ART3: (group enriched, 96554238.0 Intensity)
- AS3MT: (group enriched, 2805206.6 Intensity)
- ATF7: (tissue enriched, 10613946.7 Intensity)
- ATG4B: (tissue enriched, 3848393.4 Intensity)
- ATP1B2: (group enriched, 56131500.4 Intensity)
- ATP2A2: (group enriched, 418196704.3 Intensity)
- ATP5F1A: (tissue enhanced, 5386567814.7 Intensity)
- ATP5F1B: (tissue enriched, 7407252153.4 Intensity)
- ATP5F1C: (tissue enhanced, 543440702.2 Intensity)
- ATP5F1D: (tissue enriched, 5547982534.2 Intensity)
- ATP5F1E: (group enriched, 44774489.5 Intensity)
- ATP5IF1: (tissue enhanced, 1210926921.3 Intensity)
- ATP5ME: (tissue enhanced, 236789584.8 Intensity)
- ATP5MF: (tissue enhanced, 66875041.0 Intensity)
- ATP5MG (ATP synthase membrane subunit g): (tissue enhanced, 87818982.4 Intensity)
- ATP5MK: (tissue enhanced, 21300068.4 Intensity)
- ATP5PB: (tissue enhanced, 317753070.5 Intensity)
- ATP5PD: (tissue enhanced, 1134939604.5 Intensity)
- ATP5PF: (tissue enriched, 1322109925.0 Intensity)
- ATP5PO: (tissue enhanced, 633474859.1 Intensity)
- ATPAF2: (tissue enhanced, 5125355.2 Intensity)
- B3GLCT: (tissue enhanced, 3550307.8 Intensity)
- BCO2: (group enriched, 13884568.4 Intensity)
- BCS1L: (tissue enhanced, 24526224.3 Intensity)
- BNIP3: (tissue enhanced, 1912251.5 Intensity)
- BOLA3: (tissue enhanced, 14592176.8 Intensity)
- BPHL: (group enriched, 11605992.6 Intensity)
- BRAT1: (tissue enhanced, 3397206.0 Intensity)
- BRWD1: (tissue enriched, 21333.9 Intensity)
- BSG: (tissue enhanced, 137634602.3 Intensity)
- BTNL9: (group enriched, 3657906.8 Intensity)
- C10orf71 (chromosome 10 open reading frame 71): (group enriched, 1461467.6 Intensity)
- C17orf58: (group enriched, 1256699.4 Intensity)
- C19orf25: (tissue enhanced, 8716618.2 Intensity)
- C1QBP: (tissue enhanced, 555628073.8 Intensity)
- C6orf136: (group enriched, 608561.4 Intensity)
- CA4: (tissue enhanced, 127124526.2 Intensity)
- CACNB2: (group enriched, 193297.1 Intensity)
- CAND2: (group enriched, 9223255.5 Intensity)
- CASQ2: (group enriched, 646673790.4 Intensity)
- CAVIN4: (group enriched, 24401726.0 Intensity)
- CCDC127: (group enriched, 2891272.5 Intensity)
- CCDC141: (tissue enriched, 36536473.6 Intensity)
- CCDC171: (tissue enriched, 53307.4 Intensity)
- CCDC69: (tissue enriched, 2607971.2 Intensity)
- CCDC85B (coiled-coil domain containing 85B): (group enriched, 1156966.9 Intensity)
- CCDC85C: (group enriched, 480059.6 Intensity)
- CCDC9B: (group enriched, 1382241.7 Intensity)
- CD300LG: (tissue enriched, 77033.3 Intensity)
- CD36: (tissue enhanced, 49674963.6 Intensity)
- CDC16: (tissue enhanced, 12832005.3 Intensity)
- CDC26: (tissue enhanced, 15844989.2 Intensity)
- CDC37L1: (group enriched, 3926408.4 Intensity)
- CDH13: (group enriched, 2015169937.8 Intensity)
- CDH2: (tissue enriched, 757947250.0 Intensity)
- CDH24: (tissue enriched, 20401853.0 Intensity)
- CEP162 (centrosomal protein 162): (group enriched, 319966.0 Intensity)
- CEP170: (group enriched, 101569668.0 Intensity)
- CFAP410: (tissue enriched, 15959481.5 Intensity)
- CHAC2 (ChaC glutathione specific gamma-glutamylcyclotransferase 2): (group enriched, 906205.7 Intensity)
- CHCHD1: (tissue enhanced, 974699.9 Intensity)
- CHCHD10: (tissue enriched, 16377563.7 Intensity)
- CHCHD3: (tissue enhanced, 217709089.4 Intensity)
- CHCHD4: (group enriched, 134171517.3 Intensity)
- CHCHD7: (tissue enhanced, 5454279.6 Intensity)
- CHMP7 (charged multivesicular body protein 7): (tissue enhanced, 19422565.2 Intensity)
- CHRM2: (tissue enriched, 7542.6 Intensity)
- CILP: (tissue enhanced, 20784482.7 Intensity)
- CISD1: (tissue enhanced, 128379456.0 Intensity)
- CKAP2L: (tissue enriched, 17794.9 Intensity)
- CKM: (group enriched, 3466560150.5 Intensity)
- CKMT2: (tissue enriched, 3275399562.3 Intensity)
- CLEC14A: (group enriched, 75270.0 Intensity)
- CLGN: (tissue enriched, 9926550.6 Intensity)
- CMC1: (group enriched, 2010391.1 Intensity)
- CMC2: (group enriched, 12275459.0 Intensity)
- CMC4: (group enriched, 2545369.2 Intensity)
- CMTM3: (group enriched, 4463910.9 Intensity)
- CMTR1: (tissue enhanced, 16616734.6 Intensity)
- CMYA5: (group enriched, 53703024.3 Intensity)
- COA1: (tissue enhanced, 7589033.0 Intensity)
- COA6: (tissue enhanced, 52989104.8 Intensity)
- COBL (cordon-bleu WH2 repeat protein): (group enriched, 3231611.0 Intensity)
- COL28A1: (tissue enhanced, 18479627.0 Intensity)
- COMMD1: (tissue enhanced, 6147168.5 Intensity)
- COQ10A: (group enriched, 7586436.5 Intensity)
- COQ10B: (tissue enhanced, 1613018.3 Intensity)
- COQ3: (tissue enhanced, 96942545.4 Intensity)
- COQ5 (coenzyme Q5, methyltransferase): (group enriched, 78676654.8 Intensity)
- COQ6: (tissue enriched, 29253841.8 Intensity)
- COQ7: (tissue enhanced, 57528847.2 Intensity)
- COQ8A: (group enriched, 60909728.6 Intensity)
- COQ9: (group enriched, 253238672.9 Intensity)
- CORO6: (group enriched, 5452635.0 Intensity)
- COX11: (group enriched, 1434481.4 Intensity)
- COX14: (group enriched, 1276343.5 Intensity)
- COX17: (tissue enriched, 2765225.6 Intensity)
- COX19: (tissue enhanced, 6365507.5 Intensity)
- COX4I1 (cytochrome c oxidase subunit 4I1): (tissue enhanced, 865732747.9 Intensity)
- COX5A: (tissue enriched, 4499408468.6 Intensity)
- COX5B: (tissue enriched, 3696370531.4 Intensity)
- COX6A2: (tissue enriched, 17358045.0 Intensity)
- COX6B1: (tissue enriched, 2173873101.4 Intensity)
- COX6C: (tissue enhanced, 425849431.3 Intensity)
- COX7A1: (group enriched, 96139145.6 Intensity)
- COX7A2L (cytochrome c oxidase subunit 7A2 like): (group enriched, 5350822.0 Intensity)
- COX7B: (tissue enhanced, 4305052.7 Intensity)
- COX7C: (tissue enriched, 29518120.9 Intensity)
- COX8A: (group enriched, 2832279.0 Intensity)
- COXFA4: (tissue enhanced, 278528221.9 Intensity)
- CPT1B: (group enriched, 108317456.5 Intensity)
- CRYAB: (group enriched, 3793822972.7 Intensity)
- CRYM: (group enriched, 362885414.6 Intensity)
- CS: (group enriched, 632019863.1 Intensity)
- CSDC2: (tissue enhanced, 4344813.2 Intensity)
- CSRP3: (group enriched, 274145802.8 Intensity)
- CTNNA3: (tissue enriched, 57612020.6 Intensity)
- CUEDC1: (tissue enriched, 2168416.3 Intensity)
- CYC1: (tissue enriched, 335817634.7 Intensity)
- CYCS: (tissue enhanced, 629006918.0 Intensity)
- DAG1 (dystroglycan 1): (tissue enhanced, 814508863.4 Intensity)
- DAND5: (tissue enriched, 650496.9 Intensity)
- DAPK3: (group enriched, 4703559.5 Intensity)
- DCST1 (DC-STAMP domain containing 1): (tissue enriched, 22397819.3 Intensity)
- DCST2: (tissue enriched, 790985.9 Intensity)
- DECR1: (tissue enhanced, 810898322.7 Intensity)
- DGLUCY: (group enriched, 326663226.1 Intensity)
- DHX38: (group enriched, 33551374.2 Intensity)
- DLAT (dihydrolipoamide S-acetyltransferase): (group enriched, 262886967.3 Intensity)
- DLD: (tissue enhanced, 412463693.6 Intensity)
- DLST: (tissue enhanced, 624912108.0 Intensity)
- DMAC1: (tissue enhanced, 2913467.4 Intensity)
- DMD: (group enriched, 990873615.0 Intensity)
- DNAJA4: (group enriched, 27659956.3 Intensity)
- DNAJB5: (group enriched, 346102.9 Intensity)
- DNAJC11: (tissue enhanced, 40242439.8 Intensity)
- DPY19L4: (group enriched, 53294.3 Intensity)
- DSG2: (group enriched, 115071823.6 Intensity)
- ECH1: (group enriched, 855693917.2 Intensity)
- ECHS1: (group enriched, 340819879.3 Intensity)
- ECI1: (tissue enhanced, 475249586.1 Intensity)
- ECSCR: (group enriched, 2490776.9 Intensity)
- ECSIT: (tissue enriched, 3360339.8 Intensity)
- EGFL7 (EGF like domain multiple 7): (tissue enhanced, 5156226.1 Intensity)
- EGFLAM: (group enriched, 985572.3 Intensity)
- EIF4EBP2: (group enriched, 3753134.9 Intensity)
- ELP5: (tissue enhanced, 2079998.3 Intensity)
- EMILIN2: (tissue enhanced, 95350607.5 Intensity)
- EMILIN3: (tissue enriched, 89345007.5 Intensity)
- ETFA: (tissue enhanced, 708566799.1 Intensity)
- ETFB: (tissue enhanced, 1105156247.3 Intensity)
- ETFDH: (group enriched, 251069303.0 Intensity)
- ETFRF1: (tissue enriched, 3738352.9 Intensity)
- EXOG: (tissue enhanced, 3463406.7 Intensity)
- EYA1: (tissue enriched, 309044.1 Intensity)
- F9: (group enriched, 40519195.1 Intensity)
- FABP3: (group enriched, 6858556761.7 Intensity)
- FABP4: (group enriched, 439014376.7 Intensity)
- FAHD2B: (group enriched, 13214.9 Intensity)
- FAM185A: (tissue enhanced, 1231300.0 Intensity)
- FAM217B: (group enriched, 28931.3 Intensity)
- FAM8A1: (tissue enhanced, 15609665.5 Intensity)
- FASTKD4: (tissue enhanced, 3721810.0 Intensity)
- FBXO3: (tissue enriched, 7485673.1 Intensity)
- FBXO40: (tissue enriched, 951244.2 Intensity)
- FER1L5: (group enriched, 426754.7 Intensity)
- FGF1: (group enriched, 8499303.2 Intensity)
- FGF12: (group enriched, 3740529.4 Intensity)
- FH: (tissue enhanced, 562463050.0 Intensity)
- FHIT: (group enriched, 19493880.7 Intensity)
- FHL2: (tissue enriched, 71028590.0 Intensity)
- FHOD3 (formin homology 2 domain containing 3): (group enriched, 1695043.2 Intensity)
- FITM2: (group enriched, 26654.9 Intensity)
- FMR1: (tissue enhanced, 4873136.0 Intensity)
- FRMD3: (group enriched, 137308.1 Intensity)
- FRMD5: (group enriched, 519839.7 Intensity)
- FSD2: (group enriched, 4275311.4 Intensity)
- FSTL1: (tissue enhanced, 12532885.7 Intensity)
- FXN: (tissue enhanced, 104408429.3 Intensity)
- FXYD1 (FXYD domain containing ion transport regulator 1): (group enriched, 35461230.7 Intensity)
- FYTTD1: (tissue enhanced, 2233475.1 Intensity)
- G6PC2: (tissue enriched, 647080.4 Intensity)
- GABARAPL1: (group enriched, 210815.3 Intensity)
- GALNT16: (group enriched, 54274.1 Intensity)
- GATA4: (group enriched, 67864.1 Intensity)
- GBP6: (group enriched, 1213103.2 Intensity)
- GCAT: (group enriched, 2448958.6 Intensity)
- GCNT2 (glucosaminyl (N-acetyl) transferase 2 (I blood group)): (tissue enriched, 879865.1 Intensity)
- GCSH: (group enriched, 14365288.0 Intensity)
- GFER: (group enriched, 872442.3 Intensity)
- GHITM (growth hormone inducible transmembrane protein): (tissue enhanced, 8826582.9 Intensity)
- GJA1: (tissue enhanced, 57590060.3 Intensity)
- GLDN: (group enriched, 1654130.0 Intensity)
- GLTP: (tissue enhanced, 67178726.7 Intensity)
- GOLM2: (tissue enriched, 177862139.6 Intensity)
- GOSR2: (group enriched, 12313710.8 Intensity)
- GOT1: (tissue enhanced, 1072998185.6 Intensity)
- GOT2: (tissue enhanced, 1356629095.1 Intensity)
- GPAT4: (tissue enhanced, 887844.9 Intensity)
- GPC1: (tissue enhanced, 58889011.9 Intensity)
- GPR88: (tissue enriched, 79675.8 Intensity)
- GPSM1: (group enriched, 2093171.1 Intensity)
- GRB14: (group enriched, 535833.7 Intensity)
- GSTM4: (group enriched, 293874.5 Intensity)
- GTPBP10: (group enriched, 2135627.0 Intensity)
- GUF1: (group enriched, 3007106.2 Intensity)
- GYS1: (group enriched, 70279126.1 Intensity)
- HACD1: (group enriched, 394449.5 Intensity)
- HADH: (tissue enhanced, 533892070.3 Intensity)
- HADHB (hydroxyacyl-CoA dehydrogenase trifunctional multienzyme complex subunit beta): (tissue enhanced, 668925289.1 Intensity)
- HAGHL: (group enriched, 479146.5 Intensity)
- HDAC6: (tissue enhanced, 14639908.9 Intensity)
- HDHD5: (tissue enhanced, 24335128.8 Intensity)
- HIPK3: (group enriched, 152776.8 Intensity)
- HOXB8: (tissue enriched, 39742.9 Intensity)
- HRC: (tissue enriched, 545669819.0 Intensity)
- HS3ST2 (heparan sulfate-glucosamine 3-sulfotransferase 2): (tissue enriched, 13932.3 Intensity)
- HSD17B8: (group enriched, 32587841.7 Intensity)
- HSDL2: (tissue enhanced, 146590599.9 Intensity)
- HSPB2: (group enriched, 725996877.8 Intensity)
- HSPB3: (group enriched, 60433300.1 Intensity)
- HSPB7: (group enriched, 1690094305.3 Intensity)
- HSPB8 (heat shock protein family B (small) member 8): (group enriched, 134190960.2 Intensity)
- HYCC1 (hyccin PI4KA lipid kinase complex subunit 1): (tissue enriched, 2664955.7 Intensity)
- ICAM2: (group enriched, 4505947.0 Intensity)
- IDH2: (tissue enhanced, 1438407300.0 Intensity)
- IDH3A: (group enriched, 298877477.6 Intensity)
- IDH3B: (group enriched, 147024052.8 Intensity)
- IDH3G: (tissue enhanced, 36706711.0 Intensity)
- IDO1: (tissue enriched, 8730170.7 Intensity)
- IFFO1: (group enriched, 22068344.6 Intensity)
- IMMT: (tissue enhanced, 539864858.1 Intensity)
- IPO13: (tissue enriched, 4099820.6 Intensity)
- ISCA2: (tissue enhanced, 81301777.2 Intensity)
- ISCU: (group enriched, 4955237.3 Intensity)
- ITGA7: (tissue enhanced, 192870255.4 Intensity)
- ITGB1BP2: (tissue enriched, 4441180.2 Intensity)
- ITM2B: (tissue enriched, 1524212.8 Intensity)
- JPH2: (tissue enhanced, 38980633.6 Intensity)
- KAT8: (group enriched, 2993407.7 Intensity)
- KCNK10: (tissue enhanced, 2092308.0 Intensity)
- KDR: (tissue enriched, 3037579.7 Intensity)
- KHDRBS3: (tissue enhanced, 16605101.2 Intensity)
- KIRREL1: (tissue enriched, 22004403.8 Intensity)
- KLK9 (kallikrein related peptidase 9): (tissue enhanced, 2183064.1 Intensity)
- KRT20: (group enriched, 486007902.2 Intensity)
- KRT34: (tissue enriched, 66861528.3 Intensity)
- KRT73 (keratin 73): (group enriched, 368103.5 Intensity)
- KTI12: (tissue enhanced, 6498446.4 Intensity)
- L3HYPDH: (tissue enhanced, 7380686.5 Intensity)
- LAMA1: (tissue enriched, 23258481.0 Intensity)
- LAMA2: (tissue enhanced, 664581003.8 Intensity)
- LAMB1: (tissue enhanced, 320518445.5 Intensity)
- LARGE1: (tissue enriched, 2638278.0 Intensity)
- LDAF1: (tissue enriched, 26822.5 Intensity)
- LDB3: (group enriched, 2501701571.5 Intensity)
- LMO7: (group enriched, 50771162.1 Intensity)
- LPL: (tissue enriched, 60180885.7 Intensity)
- LRP2: (group enriched, 68048196.2 Intensity)
- LRRC10 (leucine rich repeat containing 10): (tissue enriched, 8074.0 Intensity)
- LRRC14B: (tissue enriched, 979741.8 Intensity)
- LRRC39: (group enriched, 4213303.3 Intensity)
- LYPLAL1 (lysophospholipase like 1): (tissue enhanced, 13821117.1 Intensity)
- LYRM1: (group enriched, 3216439.2 Intensity)
- LYRM4: (group enriched, 5675812.8 Intensity)
- LYRM7: (tissue enhanced, 34289971.2 Intensity)
- MAP7D1: (group enriched, 9530598.7 Intensity)
- MAPK8IP3: (group enriched, 6701267.4 Intensity)
- MAPKAPK3: (group enriched, 1383684.1 Intensity)
- MASP1: (tissue enhanced, 28969996.7 Intensity)
- MAST2: (tissue enriched, 14112.9 Intensity)
- MB: (group enriched, 8237032763.7 Intensity)
- MBNL2: (tissue enriched, 18205454.2 Intensity)
- MCEE: (tissue enhanced, 93371975.2 Intensity)
- MCF2L (MCF.2 cell line derived transforming sequence like): (tissue enhanced, 382839.2 Intensity)
- MDH1: (tissue enhanced, 1797191621.3 Intensity)
- MDH2: (tissue enhanced, 2302210838.2 Intensity)
- MECR: (tissue enhanced, 30648477.5 Intensity)
- MED28: (group enriched, 1048902.6 Intensity)
- MEF2A: (tissue enriched, 64404.3 Intensity)
- MEX3D: (tissue enriched, 38416.0 Intensity)
- MFN1: (tissue enhanced, 5274810.5 Intensity)
- MICOS13: (tissue enhanced, 9602680.9 Intensity)
- MILR1: (tissue enriched, 670269.3 Intensity)
- MINDY2: (group enriched, 194592.0 Intensity)
- MIX23 (mitochondrial matrix import factor 23): (group enriched, 29671715.0 Intensity)
- MLIP: (group enriched, 248927522.1 Intensity)
- MLYCD: (tissue enhanced, 40052857.4 Intensity)
- MMP15: (group enriched, 2858740.8 Intensity)
- MMP24OS: (group enriched, 26704030.3 Intensity)
- MOCS1: (group enriched, 938929.3 Intensity)
- MPHOSPH9 (M-phase phosphoprotein 9): (group enriched, 1145928.4 Intensity)
- MRM3 (mitochondrial rRNA methyltransferase 3): (tissue enriched, 4881908.5 Intensity)
- MRPL14 (mitochondrial ribosomal protein L14): (tissue enhanced, 3330315.8 Intensity)
- MRPL20: (tissue enriched, 5242948.2 Intensity)
- MRPL28: (group enriched, 3535990.6 Intensity)
- MRPL32: (tissue enhanced, 1677421.0 Intensity)
- MRPL34: (tissue enhanced, 1792866.2 Intensity)
- MRPL49: (group enriched, 49211715.9 Intensity)
- MRPS10 (mitochondrial ribosomal protein S10): (tissue enriched, 10793384.0 Intensity)
- MRPS11: (tissue enhanced, 1261252.9 Intensity)
- MRPS18B: (tissue enhanced, 6482101.2 Intensity)
- MRPS18C: (tissue enhanced, 877110.7 Intensity)
- MRPS2: (tissue enriched, 7241988.4 Intensity)
- MRPS23: (group enriched, 11651741.1 Intensity)
- MRPS27: (tissue enhanced, 12757119.6 Intensity)
